Organism: Homo sapiens
Source: miEAA, miRPathDB GO Cellular component mature

microRNAs (11):
hsa-miR-100-5p, hsa-miR-1180-3p, hsa-miR-1260b, hsa-miR-16-5p, hsa-miR-186-5p, hsa-miR-324-3p, hsa-miR-423-3p, hsa-miR-615-3p, hsa-miR-652-3p, hsa-miR-744-5p, hsa-miR-92a-3p

microRNA set: large ribosomal subunit
